DisGeNET Gene-Disease Associations
Organism: Homo sapiens
Source: Harmonizome
Gene-disease associations sourced from curated repositories, GWAS catalogues, animal models and the scientific literature

Diffuse Leptomeningeal Glioneuronal Neoplasm: IDH1, IDH2, TP53
Disseminated Juvenile Xanthogranuloma: MAPK1
Duodenal Perforation: MAP3K8, SULT1E1
Pompe'S Disease Adult Onset: GAA
Papillary Glioneuronal Tumor: PRKCA, SLC44A1
Juvenile Overlap Myositis: NT5C1A
See-Saw Nystagmus: RPGRIP1, TMEM231
Other Stomatitis And Mucositis (Ulcerative): EGFR
Sialolithiasis: AHSG, AICDA, IGH, NR3C1, TNFSF13
Acute Cerebrovascular Disease: ITPR1
Juvenile Ossifying Fibroma: CD34, MCM2, MCM7, MDM2, RASAL1
Acute Anterior Wall Myocardial Infarction: ACE
Hereditary And Idiopathic Neuropathy, Unspecified: MAPK14, TRDN, UNC5D
Bilateral Superior Oblique Palsy: REM1
Postpartum Gestational Diabetes Mellitus: VCAM1
Riddle Syndrome: BRCA1, RNF168, RNF17, TP53BP1, UBE2U
Adrenocortical Carcinoma, Pediatric: TP53
Tubular Adenocarcinoma Gastric: CBR1, ERBB2, HPGD, PTGS2
Conjugate Nystagmus: RPGRIP1
Pf-Ild-Progressive Fibrosing Interstitial Lung Disease: F2RL3, FSTL1
Convergence Nystagmus: RPGRIP1
Juvenile Disease: IL1A, IL1B, IL6, PINK1
Familial Juvenile Gout: SLC22A6, SLC2A9
Juvenile Graves' Disease: HLA-DQA1, HLA-DRB1, RBM45
Jerk Nystagmus: RPGRIP1
Histiocytosis With Joint Contractures And Sensorineural Deafness: CD68, S100A1, S100B, SLC29A3, TNF, WT1
Mercury Psychosis: JUN, S100B
Congenital Eye Disorders (Excl Glaucoma): FOXE3, NR2E1
Mediastinitis: ARSA, CDK1, CREB3L1, CRP, POLD1, SLC9A6
Helicobacter Pylori Infection, Susceptibility To: PTPRZ1
